Relations of Homo sapiens RBM5 in MSigDB transcription factor motif sets, through Pathway Commons

RBM5 has its expression controlled by FOXO4; GATA1; GCM1; LEF1; MEIS1; TP53; YY1.